Organism: Homo sapiens
Source: miEAA, miRTarBase mature

microRNAs (1):
hsa-miR-335-5p

microRNA set: SH3D21
